positive regulation of PERK-mediated unfolded protein response
Gallus gallus, Gene Ontology annotations

Any process that activates or increases the frequency, rate or extent of the PERK-mediated unfolded protein response.

Identifier: GO:1903899
Synonyms: positive regulation of endoplasmic reticulum unfolded protein response; PERK signaling; positive regulation of PERK branch of UPR; positive regulation of PKR-like ER kinase signal transduction; positive regulation of UPR signaling by PERK stress sensor; up regulation of endoplasmic reticulum unfolded protein response; PERK signaling; up regulation of PERK branch of UPR
Parent terms: is a positive regulation of endoplasmic reticulum unfolded protein response; is a regulation of PERK-mediated unfolded protein response
Regulates: positively regulates PERK-mediated unfolded protein response
Aspect: biological process
Evidence codes: IEA electronic annotation

Genes annotated directly (1):
- AGR2 (anterior gradient 2, protein disulphide isomerase family member): involved in, IEA
